Transcription factor: ZNF521 (zinc finger protein 521)
Species: Homo sapiens
Database: ChEA3 tissue library, heart
Content: genes co-expressed with the factor in samples of this tissue

Co-expressed genes (300):
CNTRL, MPHOSPH9, ZNF678, FRMD4B, ARID2, ZNF850, N4BP2, TP53BP1, MAGI3, ZBTB34, SMARCAD1, TOPBP1, CGNL1, REST, NUP155, WDR35, RFX3, ZNF660, MIB1, LRP6, CCNJ, ASPM, QSER1, APAF1, TPR,
CCDC88A, MYEF2, JMJD1C, MIS18BP1, PTBP2, ANKRD50, PRR14L, CENPE, HNRNPR, PDS5B, ZNF681, RAD54L2, FUBP1, CEP290, ZNF606, ATF7IP, ZNF792, ESCO2, RBM12, ZKSCAN3, ZNF737, ZNF254, TIA1, CHD8, ARHGAP19,
CPSF6, ZNF644, XRCC2, ATAD2B, BRIP1, CKAP5, KIF20B, WDR76, ZNF43, CCDC138, CENPC, CEP162, KDR, SETD2, RANBP2, PURG, INTS2, SF3B1, KLHL23, RBM26, RBL1, TCF12, IPO9, MCM8, CDKAL1,
CTNND1, ZNF445, PBX1, ZNF33B, KIF14, MBTD1, ZNF207, ETNK1, U2SURP, ZNF138, MTF2, GPATCH2, MSH2, RAPGEF6, ABI2, CCNT2, CCDC14, NUDT21, ZNF451, LRIG3, SMAD2, ZGRF1, SMC3, CNOT6, BDP1,
TET1, CENPK, CEP57, WDR27, TMPO, ZNF124, TTI1, SPICE1, H1-3, NIPBL, TUT4, UTRN, FZD3, KDM6A, UTP20, CFAP221, ADGRL2, PANK3, CNTLN, ICE2, THOC1, ZSCAN12, ARL5B, RBBP8, ZRANB3,
HACE1, ZNF518B, GXYLT1, TTC28, SPATA7, ZNF107, CTNNB1, ZNF551, PRKDC, IREB2, NDC1, NUP58, ZFP62, MMP16, RTTN, RLF, RP11-313J2.1, ZNF627, SUDS3, FRAS1, PIK3C3, RP11-382A20.3, HIP1, KIF18A, ZNF714,
POMK, EIF4B, DHX9, RDX, TOP2B, SETDB1, EZH2, ZMYM4, ZNF286A, MSH6, SUV39H2, TNKS, DEPDC5, ARHGAP42, RANBP17, KCTD3, ZDBF2, GEN1, FANCL, RNF138, NUP205, ZMYM1, UNC5C, RNFT2, FLVCR1,
ANGEL2, ZNF426, KIAA1586, GPRASP3, RALGPS2, XRCC5, DNMT3A, CTTNBP2, ARHGAP11A, TOP2A, DENND11, TFAM, ZNF318, SOX11, POGK, NUP153, BTBD7, FANCI, ZNF92, SLX4IP, ZNF418, GMPS, DDX18P5, FAM111B, SLC60A2,
TCF20, PUM1, SCML2, TPP2, BMPR1A, ANKRD36, GAS2L3, ANLN, MATR3, ZNF35, ERBB4, RP11-255H23.2, USP1, CENPF, CHD6, ZFP82, ADAM22, NUP160, MSH5, SPIN1, ZNF594, CIP2A, MEX3C, SMAD9, SUPT20H,
CEP295, MID1, KIF20A, POFUT3, CEP192, DMTF1, DTL, SFPQ, CELF1, GEMIN5, FIGNL1, SIKE1, MLH3, C4orf46, ATF2, DNA2, MAPK8, CENPI, RBM27, RACGAP1, KIF23, MLLT10, KIF15, LIN54, ERCC6L2,
ZNF652, ADAT2, ECT2, RFC5, ZNF85, ZFP14, SP1, ZNF780A, ANKRD17, CRNKL1, RNF38, SMAD5, PLK4, BAZ1B, ICE1, FANCD2, POLE, ERC2, ZBTB33, MRPL42, ADGRL3, RUNX1T1, STRBP, FIRRM, CDK6,
AC092881.1, HELLS, CPAP, GDI2, TNIK, SOX5, ZNF708, MAP3K4, PHF6, NCBP3, E2F2, WDFY3, KIT, POLD3, ALMS1, WAPL, RP11-631M21.7, MMS22L, ZBTB5, SAXO6, NHSL2, LGR4, ZNF195, PYGO1, RARB
